Relations of Homo sapiens ATP5F1D in MSigDB transcription factor motif sets, through Pathway Commons

ATP5F1D has its expression controlled by ATF3; NRF1.